adult MBp lineage neuron
Drosophila melanogaster, FlyBase phenotype annotations (phenotypic class, or the anatomical structure affected)

Any neuron (FBbt:00005106) that is part of some adult (FBbt:00003004) and develops from some neuroblast MBp (FBbt:00007113).

Identifier: FBbt:00110577
Synonyms: adult MB lineage neuron
Parent terms: is a anterior ectoderm derivative; is a adult CNS neuron; part of adult MBp lineage clone
Child terms with annotated genes: adult Kenyon cell (21)

Genes whose perturbation gives this phenotype (1):
- Dscam1 (Down syndrome cell adhesion molecule 1): Dscam1<18> (P-stage, somatic clone) PMID:21645617

Further genes annotated to more specific terms (21):
AGO1, Atx2, bsk, Cul1, Dcr-1, drosha, FoxP, fuss, Hr39, Hr51, mamo, Nmnat, orion, pasha, Pen, plum, Sema1a, spt4, Spt5, Strip, Wnt5
